Disease: exfoliation syndrome
Species: Rattus norvegicus
Database: Rat Genome Database disease ontology annotations
Description: A phacogenic glaucoma that is characterized by open-angle glaucoma related to deposition of extracellular fibrillar material in anterior segment structures, which blocks aqueous fluid outflow, raises intraocular pressure, and leads to eventual optic nerve atrophy and visual field loss. Exfoliation syndrome has symptom progressive decreased vision, especially peripheral vision. Exfoliation syndrome is caused by age-related deposition of fibrillar material in anterior segment structures.
Identifier: DOID:13641
Synonyms: exfoliation glaucoma; exfoliation syndromes; Exfoliative Syndrome; exfoliative syndromes; Glaucoma Capsulare; LOXL1-RELATED CONDITION
Parent terms: is a phacogenic glaucoma; is a syndrome; is a iris disease
Evidence codes: ISO sequence orthology; ISS sequence or structural similarity

Genes annotated directly (19):
- Rbms3 (RNA binding motif, single stranded interacting protein 3): ISO from CTD PMID:28553957
- Pomp (proteasome maturation protein): ISO from CTD PMID:28553957
- Tlcd5 (TLC domain containing 5): ISO from CTD PMID:28553957
- Loxl1 (lysyl oxidase-like 1): ISO from ClinVar; ISO PMID:19029039; ISO PMID:19373106; 8 more | susceptibility, ISO from OMIM
- Sod2 (superoxide dismutase 2): ISO PMID:18055805; ISO PMID:23805041
- Clu (clusterin): ISO PMID:16639006; ISO PMID:18806885; ISO PMID:19182256; 1 more
- Eln (elastin): ISO PMID:7777294
- Acvr1 (activin A receptor type 1): disease progression, ISO PMID:32641001
- Gstm1 (glutathione S-transferase mu 1): susceptibility, ISO PMID:18334963
- Edn1 (endothelin 1): ISO PMID:15031170
- Cacna1a (calcium voltage-gated channel subunit alpha1 A): ISO from CTD PMID:25706626
- Lyst (lysosomal trafficking regulator): ISS from MouseDO
- Apoe (apolipoprotein E): susceptibility, ISO PMID:15939044
- Stra6 (signaling receptor and transporter of retinol STRA6): ISO PMID:30986821
- Gstt1 (glutathione S-transferase theta 1): ISO PMID:18055805 | susceptibility, ISO PMID:21151336
- Tlr4 (toll-like receptor 4): susceptibility, ISO PMID:22831837
- Agpat1 (1-acylglycerol-3-phosphate O-acyltransferase 1): ISO from CTD PMID:28553957
- Ltbp2 (latent transforming growth factor beta binding protein 2): ISO from ClinVar PMID:23401661
- Pon1 (paraoxonase 1): ISO PMID:19628957

Shown not to apply (8):
- Gstm1 : no association, ISO PMID:16020292
- Optn (optineurin): no association, ISO PMID:16020311
- Gstt1 : no association, ISO PMID:16020292
- Clu : no association, ISO PMID:19182256
- Cav1 (caveolin 1): no association, ISO PMID:20835238
- Loxl1 : no association, ISO PMID:23288989
- Mmp1 (matrix metallopeptidase 1): no association, ISO PMID:20808730
- Mmp9 (matrix metallopeptidase 9): no association, ISO PMID:20808730
